Organism: Homo sapiens
Source: ChEA3 tissue library, muscle
Content: genes co-expressed with the factor in samples of this tissue

Co-expressed genes (300):
SET, XRN2, WDHD1, PGBD1, SLBP, NUDT21, SMARCAD1, LDAH, CPSF3, CENPE, MASTL, TRUB1, KIF20B, ARHGAP11A, SMARCA5, CAPRIN1, SCRN1, TMEM183A, GDI2, TOPBP1, CANX, XRCC5, ETAA1, RAP1GDS1, TARS1,
CDC42, PRPF40A, CENPF, BBS10, SUPT16H, HMMR, NONO, COPB2, POLR2B, MINPP1, POC1A, HNRNPK, CCT5, HNRNPC, RAB8A, CIP2A, HS2ST1, NDC80, ACTR8, POT1, YWHAQ, LRRC40, SKA3, CSTF2, ANLN,
ASPM, NRAS, DLGAP5, DDX20, BBS7, CDCA7L, TTK, ELMOD2, MELK, GSR, KNL1, RP11-598P20.3, KIF23, GTF2E2, CMTR2, LMNB1, DNAJC9, MANEA, CCNA2, COPB1, CENPI, KPNB1, GGH, MIS18BP1, ZNF286A,
ABCE1, NAP1L1, ARL6IP1, RIMOC1, KLHL9, TNPO1, DHX9, VANGL1, RARS1, CTNNB1, CCNB2, NIPA2, CLTA, HNRNPF, BUB1B, M6PR, ZKSCAN4, MTA2, ASCC3, DBF4, GOPC, KIF11, SMS, TDP1, KIF18A,
SACM1L, CCNB1, CAPZA1, CCT6A, DPY19L1, ASB7, RACGAP1, SS18, EIF4H, DDX50, FANCB, NEIL3, SOAT1, AC004381.6, SPIN1, SMC2, SPDL1, PRMT6, CNOT8, VPS35, KCTD3, WDR75, ZNF281, SMC3, PHTF1,
ADSS2, RBM12, RPN1, KIF4A, KIF14, STARD3NL, PRELID3B, NECTIN3, PPP4R1, CEP55, ADAM9, CCT8, CAND1, PARN, GMPS, EXOC1, ZNF416, CHEK1, SAE1, MCMBP, KIF15, ADNP2, KYAT3, PAFAH1B2, CBX3,
ZNF184, CDC23, CEP120, IGF2BP3, FOXO3B, CALR, NUDT11, PDIA4, PI4K2B, GOLM1, TWIST1, CIT, TM9SF3, CKAP2L, SAAL1, KIF20A, PLK4, TWF1, SRSF1, MME, ZDHHC20, ULBP3, EXOSC9, SNX6, LRRC8D,
KLHL12, SLC25A24, AC243687.1, BUB1, RP11-381E24.1, TBL2, CBFB, ZNF8-ERVK3-1, C18orf54, TMED2, PSD3, PPIA, ECT2, NCAPG, DSN1, SSB, TEDC2, C5orf34, PBK, ZNF887P, RCC2, FUBP3, TOPORS, MTCL3, LMNB2,
FZD6, RAD54B, SMIM15, CENPW, PIP4K2A, CDCA4, MEX3C, HLTF, ERI1, SND1, RFWD3, CDCA2, RAN, SLC71A1, PRKCI, KIF2C, PDIA6, RBBP9, ZNF607, MSH2, PLPP6, KDM1A, RAB28, EXOC2, KIFC1,
RBM15B, ELOVL4, DSEL, NCAPD2, RBM45, HPS3, SKP2, CSNK1G3, MSH6, SPRING1, RBBP8, TOP2A, ARHGEF18, ZUP1, ZNF497, VMA21, CDC25C, IGF2BP2, NUDCD1, AC084219.2, NUF2, FIP1L1, MOB1A, ADAM10, ARCN1,
TMPO, TPX2, RAD18, CCNE1, R3HCC1L, TMEM123, PPAT, KDM4A, DEPDC1, VPS33B, TRIM37, ZNF287, PSRC1, SV2A, BRCA2, EXOC5, NIPSNAP1, ODF2, FUCA2, CLTC, ZWILCH, EIF2AK4, FAF2, DNAJC14, ACSL3,
SPAG5, SUV39H2, ILF2, ALCAM, SMPD2, PALB2, TOP2B, AEN, RAI14, HASPIN, C8orf88, TPM4, PLRG1, CSE1L, SGO2, ENOPH1, CENPA, MCTS2, PSMG1, AATF, TMED7, AQR, ADAM17, NUP50, SPTLC1

Transcription factor: TIGD2 (tigger transposable element derived 2)
